# Norovirus Hu/Norwalk/20008/2009/VNM protein p48 (gene: POL)

Organism: Homo sapiens
Source: Enrichr library Virus-Host PPI P-HIPSTer 2020
Set type: human proteins that interact, or are predicted to interact, with a virus or viral protein
Resource: http://phipster.org/

Genes (48):
- ARHGEF11 (Rho guanine nucleotide exchange factor 11)
- ARHGEF4 (Rho guanine nucleotide exchange factor 4)
- BAG3 (BAG cochaperone 3)
- BRCA1 (BRCA1 DNA repair associated)
- CD8A (CD8 subunit alpha)
- CDK2 (cyclin dependent kinase 2)
- CTNNB1 (catenin beta 1)
- DAAM1 (dishevelled associated activator of morphogenesis 1)
- DIAPH1 (diaphanous related formin 1)
- EGFR (epidermal growth factor receptor)
- ELAVL1 (ELAV like RNA binding protein 1)
- ENAH (ENAH actin regulator)
- EP300 (EP300 lysine acetyltransferase)
- ESR1 (estrogen receptor 1)
- EVL (Enah/Vasp-like)
- EZR (ezrin)
- FASLG (Fas ligand)
- FBXO11 (F-box protein 11)
- FMNL1 (formin like 1)
- FN1 (fibronectin 1)
- GRB2 (growth factor receptor bound protein 2)
- GSK3B (glycogen synthase kinase 3 beta)
- HSP90AA1 (heat shock protein 90 alpha family class A member 1)
- HSP90AB1 (heat shock protein 90 alpha family class B member 1)
- HSPA5 (heat shock protein family A (Hsp70) member 5)
- ITGA4 (integrin subunit alpha 4)
- LILRB1 (leukocyte immunoglobulin like receptor B1)
- MEX3C (mex-3 RNA binding family member C)
- MSN (moesin)
- NPM1 (nucleophosmin 1)
- PDE4D (phosphodiesterase 4D)
- PFAS (phosphoribosylformylglycinamidine synthase)
- PRSS1 (serine protease 1)
- RAPH1 (Ras association (RalGDS/AF-6) and pleckstrin homology domains 1)
- RBM15 (RNA binding motif protein 15)
- SH3GL2 (SH3 domain containing GRB2 like 2, endophilin A1)
- SNRPE (small nuclear ribonucleoprotein polypeptide E)
- SRC (SRC proto-oncogene, non-receptor tyrosine kinase)
- SRPK2 (SRSF protein kinase 2)
- STAT1 (signal transducer and activator of transcription 1)
- STAT3 (signal transducer and activator of transcription 3)
- SUMO2 (small ubiquitin like modifier 2)
- TARS1 (threonyl-tRNA synthetase 1)
- TRIB3 (tribbles pseudokinase 3)
- VARS1 (valyl-tRNA synthetase 1)
- VCAM1 (vascular cell adhesion molecule 1)
- WASF1 (WASP family member 1)
- YLPM1 (YLP motif containing 1)
